GO0016540 protein autoprocessing
Mus musculus, miEAA, miRWalk GO mature

microRNAs (3):
mmu-miR-136-5p, mmu-miR-17-5p, mmu-miR-297a-5p
